# Severe Persistent Asthma

Organism: Homo sapiens
Source: Harmonizome dataset DisGeNET Gene-Disease Associations
Set type: disease
Association: gene-disease associations curated from genetic association studies
Measurement: genetic association by data aggregation from genome-wide association and other genetic association studies

Genes (7):
CCN2 LTB MMP9 IL5 TNF RARRES2 LTB4R

Link: https://www.disgenet.org/browser/0/1/0/C1960048
